Organism: Homo sapiens
Source: Enrichr library ARCHS4 Kinases Coexp
Set type: genes whose expression correlates most with the named gene across public RNA-seq samples
Resource: http://amp.pharm.mssm.edu/archs4

Genes (299):
ABCA7, ADCY7, ADGRE5, AGAP2, AK5, AKNA, ALOX5, ANO3, AOAH, APBB1IP, ARAP2, ARHGAP25, ARHGAP26, ARHGAP30, ARHGAP4, ARHGAP45, ARHGAP9, ARHGEF1, ARRB2, ATP2A3, ATP2B2, ATP2B3, ATP8A1, BANK1, BLK,
BSN, BTK, BTLA, BTN3A1, C11orf21, C4orf50, CA11, CABP1, CACNA1I, CACNG3, CALM3, CAMK2A, CAMK4, CAMKK2, CAMTA2, CARD11, CARMIL2, CBX7, CCDC88B, CCK, CCND3, CD19, CD37, CD48, CD53,
CD79A, CDC42SE1, CELF2, CHN1, CHRM1, CLEC12A, CORO1A, CPNE5, CSK, CTB-133G6.1, CTD-2207O23.3, CTSS, CYFIP2, CYTH1, DDN, DDX17, DEF6, DENND4B, DGKZ, DIRAS2, DLG4, DLGAP1, DMTN, DNAJC6, DNM1,
DOCK10, DOCK11, DOCK2, DOCK8, DOK3, DPEP2, ETS1, EVI2B, FAIM2, FAM163B, FAM53B, FAM78A, FBXO41, FCGR2B, FCGR2C, FCMR, FCRL1, FCRL3, FERMT3, FGD2, FGD3, FGL2, FGR, FLI1, FMNL1,
FNBP1, FRMPD4, FYB1, GABBR1, GABRA1, GABRA4, GAS7, GLT1D1, GMIP, GNG7, GPSM3, GRIN1, GRIN2A, GRK2, GRK6, GRM5, GVINP1, HCLS1, HERC1, HIVEP2, HLA-B, HLA-DMB, HLA-DOB, HLA-E, HPCA,
HPCAL4, HVCN1, ICAM3, IDS, IKZF1, IKZF3, IL10RA, IL16, IL17RA, IL4R, INPP4A, INPP5D, IPCEF1, IQSEC1, ITGA4, ITSN2, JADE2, JAML, KCNA1, KCNA2, KCNAB2, KCNH1, KCNH3, KCNJ4, KCNJ9,
KCNS1, KCNT1, KIAA0513, KIF5A, KLF13, LAPTM5, LCP1, LCP2, LILRA1, LNPEP, LRCH4, LRRK2, LRTM2, LYN, LYST, MADD, MAN2A2, MAP1A, MAP3K5, MAP4K2, MAPK1, MAPK8IP3, MARF1, MAX, MBNL1,
MNDA, MPEG1, MPP1, MS4A1, MTPN, MTURN, MYCBP2, MYO1F, MYO1G, MYO5A, NAPB, NBEAL2, NCDN, NCF1C, NCF2, NCKAP1L, NGEF, NLRC5, NLRP1, NRGN, OGT, OLFM1, PACS1, PACSIN1, PARVG,
PCDHGC5, PDE1B, PHF24, PHYHIP, PI4KA, PIK3CD, PIK3R1, PIM1, PITPNM2, PLCB2, PLEKHA2, PPP1R16B, PPP1R9B, PPP2R2C, PPP3R1, PRDM2, PREX1, PRKAR1B, PRKCE, PSD4, PTPN18, PTPN6, PTPRC, PTPRJ, RAB11FIP4,
RAB6B, RAC2, RAPGEF4, RASA3, RASAL3, RASGRF1, RASGRP2, RASSF2, RASSF5, RBFOX1, RCSD1, RIMS3, RIPOR2, RP11-564A8.8, RPH3A, SASH3, SCN2B, SELL, SEMA4D, SEPTIN5, SIK3, SLC12A5, SLC12A6, SLC17A7, SLC1A2,
SLC6A17, SLC6A7, SMAP2, SMCHD1, SMIM43, SNAP25, SNN, SNPH, SORL1, SP140, SPOCK2, SSH2, STAT5B, STAT6, STK4, STXBP2, SUN2, SV2B, SYK, SYN1, SYN2, SYNE1, SYNJ1, SYP, SYT1,
TBC1D10C, TFEB, THEMIS2, TLE5, TLR1, TLR6, TLR8, TMC6, TMC8, TMEM154, TMOD2, TPPP, TRAF3IP3, TRANK1, TRAPPC10, TXNIP, VAMP1, VAMP2, VSNL1, WAS, WDFY4, WIPF1, YPEL3, ZNF365

Gene set: PRKCB human kinase ARCHS4 coexpression
